Phylloscopus whistleri: curated Gene Ontology annotations
Source: UniProt-GOA
Evidence codes: ISS sequence or structural similarity

absorption of visible light (biological process, GO:0016038)
- SWS2 (G-protein coupled receptors family 1 profile domain-containing protein): involved in, ISS
